positive regulation of cell adhesion involved in sprouting angiogenesis
Rattus norvegicus, Gene Ontology annotations

Any process that activates or increases the frequency, rate or extent of cell adhesion involved in sprouting angiogenesis.

Identifier: GO:0106090
Parent terms: is a positive regulation of cell adhesion
Regulates: positively regulates cell adhesion involved in sprouting angiogenesis
Aspect: biological process
Evidence codes: ISO sequence orthology

Genes annotated directly (1):
- Mir27b (microRNA 27b): involved in, ISO
